Organism: Homo sapiens
Source: Enrichr library Rummagene signatures
Set type: gene sets mined from supplementary tables of open-access papers
Resource: https://rummagene.com/

Labelled up (148):
- ANKRD12 (ankyrin repeat domain 12)
- ANP32B (acidic nuclear phosphoprotein 32 family member B)
- APOD (apolipoprotein D)
- ATF4 (activating transcription factor 4)
- BAG1 (BAG cochaperone 1)
- BIRC3 (baculoviral IAP repeat containing 3)
- BMP2 (bone morphogenetic protein 2)
- BRI3 (brain protein I3)
- CCL20 (C-C motif chemokine ligand 20)
- CCN5 (cellular communication network factor 5)
- CD44 (CD44 molecule (IN blood group))
- CD55 (CD55 molecule (Cromer blood group))
- CD59 (CD59 molecule (CD59 blood group))
- CDKN1A (cyclin dependent kinase inhibitor 1A)
- CEBPB (CCAAT enhancer binding protein beta)
- CEBPD (CCAAT enhancer binding protein delta)
- CLMP (CXADR like cell adhesion molecule)
- COCH (cochlin)
- CP (ceruloplasmin)
- CREB5 (cAMP responsive element binding protein 5)
- CREM (cAMP responsive element modulator)
- CRYAB (crystallin alpha B)
- CSF1 (colony stimulating factor 1)
- CSNK1E (casein kinase 1 epsilon)
- CTSL (cathepsin L)
- CTSV (cathepsin V)
- CXCL1 (C-X-C motif chemokine ligand 1)
- CXCL2 (C-X-C motif chemokine ligand 2)
- CXCL3 (C-X-C motif chemokine ligand 3)
- CYP1B1 (cytochrome P450 family 1 subfamily B member 1)
- DCN (decorin)
- EIF3B (eukaryotic translation initiation factor 3 subunit B)
- EIF5 (eukaryotic translation initiation factor 5)
- EPS8 (EGFR pathway substrate 8, signaling adaptor)
- EVA1B (eva-1 homolog B)
- FABP5 (fatty acid binding protein 5)
- FABP5P3 (fatty acid binding protein 5 pseudogene 3)
- FAM89A (family with sequence similarity 89 member A)
- FGF2 (fibroblast growth factor 2)
- FGFR1 (fibroblast growth factor receptor 1)
- FN1 (fibronectin 1)
- FOSL1 (FOS like 1, AP-1 transcription factor subunit)
- FST (follistatin)
- G0S2 (G0/G1 switch 2)
- GADD45GIP1 (GADD45G interacting protein 1)
- GLUL (glutamate-ammonia ligase)
- GPATCH4 (G-patch domain containing 4 (gene/pseudogene))
- GPRC5A (G protein-coupled receptor class C group 5 member A)
- GPX3 (glutathione peroxidase 3)
- GSTO1 (glutathione S-transferase omega 1)
- HMGB2 (high mobility group box 2)
- HNRNPU (heterogeneous nuclear ribonucleoprotein U)
- ICAM1 (intercellular adhesion molecule 1)
- IER2 (immediate early response 2)
- IER3 (immediate early response 3)
- IER5 (immediate early response 5)
- IL6 (interleukin 6)
- INHBA (inhibin subunit beta A)
- ISG20 (interferon stimulated exonuclease gene 20)
- KCNMA1 (potassium calcium-activated channel subfamily M alpha 1)
- KIF5B (kinesin family member 5B)
- KLHL21 (kelch like family member 21)
- KPNB1 (karyopherin subunit beta 1)
- LAMB3 (laminin subunit beta 3)
- LAPTM4B (lysosomal protein transmembrane 4 beta)
- LPAR1 (lysophosphatidic acid receptor 1)
- LPP (LIM domain containing preferred translocation partner in lipoma)
- LRP10 (LDL receptor related protein 10)
- LRRFIP1 (LRR binding FLII interacting protein 1)
- MAP4K4 (mitogen-activated protein kinase kinase kinase kinase 4)
- MED10 (mediator complex subunit 10)
- MEDAG (mesenteric estrogen dependent adipogenesis)
- METRNL (meteorin like, glial cell differentiation regulator)
- MFGE8 (milk fat globule EGF and factor V/VIII domain containing)
- MMP1 (matrix metallopeptidase 1)
- MMP3 (matrix metallopeptidase 3)
- MNDA (myeloid cell nuclear differentiation antigen)
- MT-ATP8 (mitochondrially encoded ATP synthase 8)
- MT-ND1 (mitochondrially encoded NADH dehydrogenase 1)
- MT-ND2 (mitochondrially encoded NADH dehydrogenase 2)
- MT-ND4L (mitochondrially encoded NADH 4L dehydrogenase)
- MT-ND5 (mitochondrially encoded NADH dehydrogenase 5)
- NFKBIA (NFKB inhibitor alpha)
- NFKBIZ (NFKB inhibitor zeta)
- NOP56 (NOP56 ribonucleoprotein)
- NRP2 (neuropilin 2)
- NT5E (5'-nucleotidase ecto)
- ODC1 (ornithine decarboxylase 1)
- P3H2 (prolyl 3-hydroxylase 2)
- PDE4B (phosphodiesterase 4B)
- PDK4 (pyruvate dehydrogenase kinase 4)
- PHC2 (polyhomeotic homolog 2)
- PLA2G2A (phospholipase A2 group IIA)
- PMP22 (peripheral myelin protein 22)
- PPP1R14B (protein phosphatase 1 regulatory inhibitor subunit 14B)
- PRELP (proline and arginine rich end leucine rich repeat protein)
- PTGDS (prostaglandin D2 synthase)
- PTGS2 (prostaglandin-endoperoxide synthase 2)
- PTX3 (pentraxin 3)
- PYHIN1 (pyrin and HIN domain family member 1)
- RAB21 (RAB21, member RAS oncogene family)
- RASSF8 (Ras association domain family member 8)
- RFLNB (refilin B)
- RGCC (regulator of cell cycle)
- ROCK1 (Rho associated coiled-coil containing protein kinase 1)
- RPL13A (ribosomal protein L13a)
- RPL23 (ribosomal protein L23)
- RPL27A (ribosomal protein L27a)
- RPL31 (ribosomal protein L31)
- RPL7 (ribosomal protein L7)
- RPS11 (ribosomal protein S11)
- RPS16 (ribosomal protein S16)
- RPS2 (ribosomal protein S2)
- RPS20 (ribosomal protein S20)
- RTN4 (reticulon 4)
- S100A16 (S100 calcium binding protein A16)
- S100A9 (S100 calcium binding protein A9)
- SCGB3A2 (secretoglobin family 3A member 2)
- SERPINA1 (serpin family A member 1)
- SERPINE2 (serpin family E member 2)
- SESN2 (sestrin 2)
- SET (SET nuclear proto-oncogene)
- SETSIP (SET like protein)
- SLC7A2 (solute carrier family 7 member 2)
- SLC7A5 (solute carrier family 7 member 5)
- SLPI (secretory leukocyte peptidase inhibitor)
- SMOX (spermine oxidase)
- SMS (spermine synthase)
- SOCS3 (suppressor of cytokine signaling 3)
- SOD2 (superoxide dismutase 2)
- SOX9 (SRY-box transcription factor 9)
- SQSTM1 (sequestosome 1)
- SRM (spermidine synthase)
- SRSF5 (serine and arginine rich splicing factor 5)
- THBD (thrombomodulin)
- TNFAIP2 (TNF alpha induced protein 2)
- TNFAIP6 (TNF alpha induced protein 6)
- TNFRSF11B (TNF receptor superfamily member 11b)
- TOMM40 (translocase of outer mitochondrial membrane 40)
- TPM3 (tropomyosin 3)
- TPM4 (tropomyosin 4)
- TPTEP2-CSNK1E (TPTEP2-CSNK1E readthrough)
- TRH (thyrotropin releasing hormone)
- TXNIP (thioredoxin interacting protein)
- UGP2 (UDP-glucose pyrophosphorylase 2)
- UPP1 (uridine phosphorylase 1)
- YBX3 (Y-box binding protein 3)
- YWHAH (tyrosine 3-monooxygenase/tryptophan 5-monooxygenase activation protein eta)

Gene set: PMC8858629-CTM2-12-e702-s004.xlsx-EC UP-gene
Study: PMC8858629
